Organism: Drosophila melanogaster
Source: Alliance of Genome Resources curated wild-type expression

Genes expressed here (1):
- Or30a (Odorant receptor 30a): (larval stage, in situ reporter) PMID:19502424

Structure: larval antennal lobe glomerulus 30a
Glomerulus 30a is located at the ventrolateral edge of the larval antennal lobe (LAL). It lies ventrolateral to glomerulus 82a. It is innervated by an axon from the larval olfactory receptor neuron Or30a (Masuda-Nakagawa et al., 2009).
Identifier: FBbt:00100411
Parent terms: is a embryonic/larval antennal lobe glomerulus
